Organism: Macaca mulatta
Source: Gene Ontology annotations
Aspect: biological process
Evidence codes: IEA electronic annotation

Genes annotated directly (3):
- NOG (noggin): involved in, IEA
- RBP4 (retinol binding protein 4): involved in, IEA
- TBX5 (T-box transcription factor 5): involved in, IEA

GO term: negative regulation of cardiac muscle cell proliferation
Any process that stops, prevents, or reduces the frequency, rate or extent of cardiac muscle cell proliferation.
Identifier: GO:0060044
Synonyms: negative regulation of heart muscle cell proliferation
Parent terms: is a negative regulation of cell population proliferation; is a negative regulation of cardiac muscle tissue growth; is a regulation of cardiac muscle cell proliferation
Regulates: negatively regulates cardiac muscle cell proliferation
